NOTCH T ALL UP PALOMERO
Homo sapiens, SignatureDB (Staudt laboratory)

Genes (47):
AARSD1, AHSA1, METTL26, CFAP298, YBX3, DDX28, DDX56, EMG1, FYCO1, GSPT1, HDAC4, HES1, IFRD2, ITPR2, KARS1, KPNB1, MRPL24, MRPL4, MRTO4, MTMR4, MYC, NAT10, NOP16, NOP56, PDSS1, PHB1, PMM2, POLR1A, POLR2I, POLR3E, PPAT, PWP1, SERBP1, SF3B3, SHQ1, SLC25A19, SNHG12, SNX5, SRPRB, TASP1, TIMM13, TRHDE, TRUB2, UMPS, UTP14A, WDR12, WDR46
